# positive regulation of NK T cell activation

Organism: Macaca mulatta
Source: Gene Ontology annotations
Aspect: biological process
Evidence codes: IEA electronic annotation

Any process that activates or increases the frequency, rate or extent of natural killer T cell activation.

Genes annotated directly (3):
- IL12A (interleukin 12A): involved in, IEA
- IL23A (interleukin 23 subunit alpha): involved in, IEA
- IL12B (interleukin 12B): involved in, IEA

Further genes annotated to more specific terms (2):
- IL18 (interleukin 18)
- RASAL3 (RAS protein activator like 3)

Identifier: GO:0051135
Synonyms: positive regulation of natural killer T cell activation; positive regulation of natural T cell activation; positive regulation of NK T lymphocyte activation; positive regulation of NK T-cell activation; positive regulation of NK T-lymphocyte activation; positive regulation of NKT cell activation
Parent terms: is a positive regulation of alpha-beta T cell activation; is a regulation of NK T cell activation
Regulates: positively regulates NK T cell activation
Child terms with annotated genes: positive regulation of NK T cell proliferation (4)
